Organism: Mus musculus
Source: miEAA, miRPathDB GO Molecular function mature

microRNAs (12):
mmu-miR-449b, mmu-miR-135b-5p, mmu-miR-532-5p, mmu-miR-34a-5p, mmu-miR-582-5p, mmu-miR-34c-5p, mmu-miR-511-5p, mmu-miR-23b-3p, mmu-miR-23a-3p, mmu-miR-449c-5p, mmu-miR-449a-5p, mmu-miR-135a-5p

microRNA set: LBD domain binding
